Organism: Homo sapiens
Source: Harmonizome dataset Pathway Commons Protein-Protein Interactions
Set type: interacting protein
Association: protein-protein associations from low-throughput or high-throughput protein-protein interaction data
Measurement: association by data aggregation

Genes (280):
ABI1, ABI2, ABO, ACTB, ACTG1, ACTN1, ACTN4, AKT1, AKT2, AKT3, ANXA11, ANXA6, AP2B1, AP3D1, AP3S1, ARF1, ARF5, ARHGEF7, AXL, B2M, BAIAP2, BRK1, BTC, BTK, CAND1,
CAPZA1, CD19, CD247, CD28, CD3G, CD44, CD46, CD80, CD81, CD86, CD9, CDC37, CDC42, CDC42BPB, CDK1, CFL1, CHMP4B, CLDN3, CLTC, CNN2, COPB1, COPZ1, CPNE1, CSE1L, CSK,
CTNNB1, CYFIP2, DDX1, DHX9, DNM2, DPY30, DYNC1H1, DYNC1LI1, EGF, EGFR, EML4, EPB41L2, EPRS1, ERBB2, ERBB3, ERBB4, EREG, EZR, FCGR1A, FCGR2A, FCGR3A, FEN1, FGF1, FGF10, FGF16,
FGF17, FGF18, FGF19, FGF2, FGF20, FGF22, FGF23, FGF3, FGF4, FGF5, FGF6, FGF7, FGF8, FGF9, FGFR1, FGFR2, FGFR3, FGFR4, FKBP3, FLII, FLNA, FLNB, FLNC, FRS2, FYN,
G3BP1, GAB1, GAB2, GET4, GNB1, GNB2, GNB3, GNB4, GNB5, GNG10, GNG11, GNG12, GNG13, GNG2, GNG3, GNG4, GNG5, GNG7, GNG8, GNGT1, GNGT2, GRAP2, GRB2, GRIP1, HBEGF,
HLA-A, HLA-B, HLA-E, HSP90AA1, IFIT5, IGHG1, IGHG2, IGHG3, IGHG4, IGKC, IGKV1-5, IGKV4-1, IGLC1, IGLC2, IGLC3, IGLC6, IPO7, IQGAP1, IQGAP2, IRS1, IRS2, ITGA2, ITGA3, ITGA6, ITGB1,
ITGB4, ITK, KDR, KIF5B, KIT, KITLG, KL, KLB, KLRC2, KLRD1, KLRK1, KPNB1, LAT, LAT2, LCK, LCP2, LDHA, LGR4, LRRC57, MAGED2, MAP4, MARCKSL1, MRE11, MSN, MX1,
MYD88, MYH14, MYH9, MYL12A, MYL6, MYL6B, MYO1D, NAA15, NACA, NCKAP1, NRG1, NRG2, NRG3, NRG4, PDGFA, PDGFB, PDGFRA, PDGFRB, PDPK1, PIK3AP1, PIK3CA, PIK3CB, PIK3CD, PIK3CG, PIK3R1,
PIK3R2, PIK3R3, PIK3R5, PIK3R6, PIP5K1A, PIP5K1B, PIP5K1C, PLCG1, PLCG2, PLEC, PLXNB2, PRKDC, PRRC1, PTGFRN, PTPN11, RAB11A, RAB1A, RAB21, RAB5B, RAB5C, RAB7A, RAB8A, RABL6, RAC1, RAC2,
RACK1, RALB, RANGAP1, RDX, RFC2, RHOA, RHOC, RHOG, RNF2, RPLP0, RPRD1B, RTCB, RTRAF, SAMHD1, SARNP, SEPTIN11, SEPTIN2, SEPTIN7, SEPTIN9, SH2D2A, SHC1, SLK, SNX2, SOS1, SPTAN1,
SPTBN1, SRC, SRP14, SRP54, SRP68, SRP72, SSRP1, STX3, SYK, TEC, TPD52, TRAPPC3, TRAT1, TREM2, TRIM28, TXK, TYROBP, UBC, VAV1, VAV2, VAV3, VEGFA, VPS4B, VSNL1, WASF1,
WASF2, WASF3, WASHC2C, WASHC3, WASHC4

Gene list: LRRFIP1
leucine rich repeat (in FLII) interacting protein 1.  (NCBI Entrez Gene Database, 9208)
Link: http://www.ncbi.nlm.nih.gov/gene/9208
